Organism: Mus musculus
Source: miEAA, GO Annotations indirect mature

microRNAs (161):
mmu-let-7b-5p, mmu-miR-106a-5p, mmu-miR-10a-5p, mmu-miR-10b-5p, mmu-miR-1187, mmu-miR-1195, mmu-miR-1199-5p, mmu-miR-122-5p, mmu-miR-124-3p, mmu-miR-125b-2-3p, mmu-miR-1264-3p, mmu-miR-129-5p, mmu-miR-132-3p, mmu-miR-133a-3p, mmu-miR-135a-5p, mmu-miR-136-5p, mmu-miR-139-5p, mmu-miR-140-5p, mmu-miR-141-3p, mmu-miR-142a-3p, mmu-miR-142a-5p, mmu-miR-143-3p, mmu-miR-145a-5p, mmu-miR-146a-3p, mmu-miR-146a-5p,
mmu-miR-149-5p, mmu-miR-150-5p, mmu-miR-155-5p, mmu-miR-15a-5p, mmu-miR-16-5p, mmu-miR-17-5p, mmu-miR-181a-5p, mmu-miR-1896, mmu-miR-1897-5p, mmu-miR-1898, mmu-miR-1904, mmu-miR-190a-5p, mmu-miR-1933-3p, mmu-miR-1934-5p, mmu-miR-194-5p, mmu-miR-1949, mmu-miR-1953, mmu-miR-1968-5p, mmu-miR-1970, mmu-miR-1971, mmu-miR-1981-5p, mmu-miR-19a-3p, mmu-miR-19b-3p, mmu-miR-1a-3p, mmu-miR-200a-3p,
mmu-miR-200b-3p, mmu-miR-206-3p, mmu-miR-20a-5p, mmu-miR-216b-5p, mmu-miR-22-3p, mmu-miR-223-3p, mmu-miR-24-3p, mmu-miR-26a-5p, mmu-miR-27a-3p, mmu-miR-27b-3p, mmu-miR-297a-5p, mmu-miR-297b-5p, mmu-miR-297c-5p, mmu-miR-298-5p, mmu-miR-29a-3p, mmu-miR-29b-3p, mmu-miR-29c-3p, mmu-miR-301b-3p, mmu-miR-3057-3p, mmu-miR-3065-5p, mmu-miR-3069-5p, mmu-miR-3074-2-3p, mmu-miR-3078-5p, mmu-miR-3082-5p, mmu-miR-3089-5p,
mmu-miR-3090-3p, mmu-miR-3097-5p, mmu-miR-3098-3p, mmu-miR-30e-5p, mmu-miR-3100-5p, mmu-miR-3102-5p, mmu-miR-3106-5p, mmu-miR-3110-5p, mmu-miR-324-3p, mmu-miR-329-3p, mmu-miR-335-3p, mmu-miR-338-5p, mmu-miR-340-5p, mmu-miR-344d-3p, mmu-miR-344e-3p, mmu-miR-345-3p, mmu-miR-3473c, mmu-miR-3473d, mmu-miR-3475-3p, mmu-miR-34b-5p, mmu-miR-362-3p, mmu-miR-362-5p, mmu-miR-363-5p, mmu-miR-369-3p, mmu-miR-374b-5p,
mmu-miR-384-3p, mmu-miR-3961, mmu-miR-410-3p, mmu-miR-425-5p, mmu-miR-450b-3p, mmu-miR-451a, mmu-miR-466a-5p, mmu-miR-466d-5p, mmu-miR-466e-5p, mmu-miR-466f-3p, mmu-miR-466h-5p, mmu-miR-466i-3p, mmu-miR-466i-5p, mmu-miR-466j, mmu-miR-466k, mmu-miR-466l-3p, mmu-miR-466l-5p, mmu-miR-466m-3p, mmu-miR-466m-5p, mmu-miR-466n-5p, mmu-miR-466o-3p, mmu-miR-466p-5p, mmu-miR-493-3p, mmu-miR-494-3p, mmu-miR-501-5p,
mmu-miR-5113, mmu-miR-5114, mmu-miR-5125, mmu-miR-5127, mmu-miR-5133, mmu-miR-5134-5p, mmu-miR-5135, mmu-miR-541-5p, mmu-miR-543-3p, mmu-miR-544-3p, mmu-miR-546, mmu-miR-590-3p, mmu-miR-592-5p, mmu-miR-599, mmu-miR-668-3p, mmu-miR-669m-5p, mmu-miR-669n, mmu-miR-672-5p, mmu-miR-673-5p, mmu-miR-674-5p, mmu-miR-686, mmu-miR-694, mmu-miR-709, mmu-miR-710, mmu-miR-712-5p,
mmu-miR-713, mmu-miR-741-3p, mmu-miR-742-3p, mmu-miR-743a-3p, mmu-miR-743b-3p, mmu-miR-758-3p, mmu-miR-7b-5p, mmu-miR-804, mmu-miR-872-5p, mmu-miR-881-3p, mmu-miR-9-5p

microRNA set: neuromuscular junction (GO:0031594)
